Organism: Danio rerio
Source: Alliance of Genome Resources disease annotations
Evidence codes: IEA electronic annotation

Associated genes (2):
- tdrd7a (tudor domain containing 7 a): implicated via orthology, IEA based on TDRD7 (Hsa)
- tdrd7b (tudor domain containing 7 b): implicated via orthology, IEA based on TDRD7 (Hsa)

Disease: cataract 36
A cataract that has material basis in homozygous mutation in the TDRD7 gene on chromosome 9q22.33.
Identifier: DOID:0110247
Synonyms: autosomal recessive congenital cataract 4; CATC4; CTRCT36; TDRD7-RELATED DISORDER
Parent terms: is a autosomal recessive disease; is a cataract
